ATP-binding cassette (ABC) transporter complex
Mus musculus, Gene Ontology annotations

A complex for the transport of metabolites into and out of the cell, typically comprised of four domains; two membrane-associated domains and two ATP-binding domains at the intracellular face of the membrane, that form a central pore through the plasma membrane. Each of the four core domains may be encoded as a separate polypeptide or the domains can be fused in any one of a number of ways into multidomain polypeptides. In Bacteria and Archaebacteria, ABC transporters also include substrate binding proteins to bind substrate external to the cytoplasm and deliver it to the transporter.

Identifier: GO:0043190
Parent terms: is a ATPase dependent transmembrane transport complex; is a plasma membrane protein complex
Aspect: cellular component
Evidence codes: IBA biological aspect of ancestor; IEA electronic annotation; ISO sequence orthology

Genes annotated directly (5):
- Abcb10 (ATP-binding cassette, sub-family B member 10): part of, IEA; ISO
- Abcg5 (ATP binding cassette subfamily G member 5): part of, IBA; IEA; ISO
- Abcb7 (ATP-binding cassette, sub-family B member 7): part of, IEA; ISO
- Fech (ferrochelatase): part of, ISO
- Abcg8 (ATP binding cassette subfamily G member 8): part of, ISO
